regulation of intestinal absorption
Canis lupus familiaris, Gene Ontology annotations

Any process that modulates the frequency, rate or extent of intestinal absorption.

Identifier: GO:1904478
Parent terms: is a regulation of digestive system process
Regulates: regulates intestinal absorption
Child terms with annotated genes: regulation of intestinal D-glucose absorption (2); negative regulation of intestinal absorption (3); positive regulation of intestinal absorption (3); regulation of intestinal lipid absorption (7)
Aspect: biological process
Evidence codes: ISS sequence or structural similarity

Genes annotated directly (1):
- EPB41 (erythrocyte membrane protein band 4.1): involved in, ISS

Further genes annotated to more specific terms (8):
- ABCG5 (ATP binding cassette subfamily G member 5)
- ABCG8 (ATP binding cassette subfamily G member 8)
- CLDN15 (claudin 15)
- CLDN2 (claudin 2)
- ENPP7 (ectonucleotide pyrophosphatase/phosphodiesterase 7)
- HAMP (hepcidin antimicrobial peptide)
- LPCAT3 (lysophosphatidylcholine acyltransferase 3)
- SOAT2 (sterol O-acyltransferase 2)
